Organism: Homo sapiens
Source: MSigDB 2026.2.Hs, GO cellular component

Members (171):
ACVR1 ACVR1B ACVR1C ACVR2A ACVR2B AKAP14 AKAP4 AMH AMHR2 ATG101 ATG13 AZI2 BCCIP C9orf72 CAB39 CCNA1 CCNA2 CCNB1 CCNB2 CCNB3 CCNC CCND1 CCND2 CCND3 CCNE1
CCNE2 CCNF CCNG1 CCNG2 CCNH CCNI CCNI2 CCNJ CCNJL CCNK CCNL1 CCNL2 CCNO CCNP CCNQ CCNT1 CCNT2 CCNY CDC7 CDK1 CDK10 CDK11A CDK11B CDK12 CDK13
CDK14 CDK15 CDK16 CDK17 CDK18 CDK19 CDK2 CDK3 CDK4 CDK5 CDK5R1 CDK5R2 CDK6 CDK7 CDK8 CDK9 CDKN1A CDKN2D CHUK CKS1B CKS2 CNPPD1 CSNK2A1 CSNK2A2 CSNK2A3
CSNK2B DAPK1 DBF4 DBF4B ERC1 ERCC2 ERCC3 ERN1 GTF2H1 GTF2H2 GTF2H2C GTF2H2C_2 GTF2H3 GTF2H4 GTF2H5 IFIT5 IGF1R IKBKB IKBKE IKBKG INS INSR INSRR IRAK1 IRAK2
IRAK4 IRS1 KRAS LAS1L MAP3K5 MAP3K7 MED12 MED13 MMS19 MNAT1 MYD88 NEK10 PARD3 PARD6A PCNA PHKA1 PHKA2 PHKB PHKG1 PHKG2 PRKAA1 PRKAA2 PRKAB1 PRKAB2 PRKACA
PRKACB PRKACG PRKAG1 PRKAG2 PRKAG3 PRKAR1A PRKAR1B PRKAR2A PRKAR2B PRKCI PRKDC PRKX PSG9 PYCARD PYDC1 RAF1 RB1 RB1CC1 SESN2 SMCR8 SMG1 SMG8 SMG9 SNW1 STING1
STK11 STRADA STRADB TAB1 TAB2 TAB3 TANK TBC1D5 TBK1 TBKBP1 TGFB1 TGFB3 TGFBR1 TGFBR2 TRAF3 TRIM40 ULK1 UVRAG XRCC5 XRCC6 ZBTB7A

Gene set: GOCC_PROTEIN_KINASE_COMPLEX
protein kinase complex
Exact source: GO:1902911
